regulation of protein-containing complex assembly
Bos taurus, Gene Ontology annotations

Any process that modulates the frequency, rate or extent of protein complex assembly.

Identifier: GO:0043254
Parent terms: is a regulation of cellular component biogenesis; is a regulation of cellular component organization
Regulates: regulates protein-containing complex assembly
Child terms with annotated genes: regulation of synaptic vesicle priming (5); negative regulation of protein-containing complex assembly (88); positive regulation of protein-containing complex assembly (100); regulation of protein polymerization (109); regulation of protein oligomerization (6); regulation of integrin activation (10); regulation of SNARE complex assembly (5); regulation of RNA polymerase II transcription preinitiation complex assembly (2); regulation of podosome assembly (4); regulation of kinetochore assembly (1); regulation of proteasome assembly (1); regulation of AIM2 inflammasome complex assembly (1); regulation of NLRP3 inflammasome complex assembly (35); regulation of formation of translation preinitiation complex (1); regulation of death-inducing signaling complex assembly (1); regulation of VCP-NPL4-UFD1 AAA ATPase complex assembly (2); regulation of Wnt-Frizzled-LRP5/6 complex assembly (1); regulation of beta-catenin-TCF complex assembly (1); regulation of telomerase catalytic core complex assembly (1); regulation of clathrin coat assembly (2); regulation of eukaryotic translation initiation factor 4F complex assembly (1)
Aspect: biological process
Evidence codes: IEA electronic annotation; ISS sequence or structural similarity

Genes annotated directly (2):
- ANKRA2 (ankyrin repeat family A member 2): involved in, ISS; IEA
- INSM1 (INSM transcriptional repressor 1): involved in, ISS

Genes annotated directly: involved in, IEA (7):
- APOE (apolipoprotein E)
- DAB2IP (DAB2 interacting protein)
- HCFC1 (host cell factor C1)
- HJURP (Holliday junction recognition protein)
- IKBKE (inhibitor of nuclear factor kappa B kinase subunit epsilon)
- LATS1 (large tumor suppressor kinase 1)
- TRAF2 (TNF receptor associated factor 2)

Further genes annotated to more specific terms (223):
SSH1, TREM2, RPL13A, COTL1, SEPTIN8, ABITRAM, LMOD2, KIF9, CCL26, TFRC, ANKRD53, SVIP, CPTP, SELP, PTK2B, CAMSAP2, ATR, TMOD3, PRKCD, HSF1, NAV3, TMSB4, RHOC, EIF4G1, SKAP1,
DBNL, SYNGR3, SYK, GIT1, LRRK2, BTK, KANK3, ABCA3, FAM120A, PLEKHG2, ADD2, MAPRE1, TRIM65, CCL11, PTPN22, PFN3, SPTBN2, DNAJC6, ADCY7, ZDHHC5, E1BHJ0, TPPP, SORL1, NCKAP1, BAX,
VCP, ADD3, KANK1, PPP2CA, SOST, PARK7, CSF2, AKAP9, CYRIA, AMBRA1, GSK3B, PFN2, BBC3, ARHGAP18, CYRIB, ZDHHC12, TMOD4, TWF1, PLEK, BAK1, GBA2, CRACD, SPTBN1, CKAP5, SRC,
TGFB1, FBXL2, DACT1, CYFIP2, FARP2, MAVS, GSN, TBCD, NOP53, BAIAP2, PIEZO1, IFT54, ICE1, CASR, CSF3, TAL1, USP50, HAX1, BAIAP2L2, LMOD3, MARCHF5, ARPC5L, PEX5, FNIP2, NLRC3,
TUBB4A, EPS8, NAPB, TMOD2, PAK1, TMOD1, TRABD2B, NAPA, FERMT1, DRG1, TLR9, INPP5J, SSH2, EML2, CLEC7A, NCK1, ABL1, CDH5, ARL2, SSH3, DKK1, HMGB1, SPTBN4, OGT, RAP1B,
CSNK1A1, SLAIN2, OPRD1, VILL, SENP6, FNIP1, ARFGEF1, MMP3, PRKD1, BRCC3, KANK4, CDC42EP5, RAF1, SVIL, AVIL, HDAC6, SYP, SCIN, ULK1, KCNK13, TPPP2, VASP, CTNNBIP1, TRIM11, ABHD17A,
PFN1, ARPC5, STXBP6, CLIP3, ZNFX1, VIL1, PSMC6, HSPA5, MTPN, CAPZA1, LATS2, ARF6, CDC42EP4, CYFIP1, CAPZA3, SNCA, TLR4, TFIP11, TPPP3, EIF2AK2, CAPZA2, ALOX15, KANK2, OR6A2, HRK,
RASIP1, KIF21A, CAPG, CLU, CD36, IL5, MAPRE3, PTGER4, PRKCE, AIDA, SPTB, CDK5R1, BCL2L11, SLF1, TOGARAM1, HCLS1, ABHD8, CDC42EP1, SLF2, NCKAP1L, TWF2, TMC8, HCK, CAPZB, RASA1,
NEK7, TLR6, TIRAP, ISG15, MYD88, RACK1, BAIAP2L1, OSBPL2, HSPA1A, ANKRD27, PYCARD, LMOD1, EP300, CDC42EP2, CAMSAP1, GAK, UBLCP1, MARK4, FBLIM1, HIP1R, A0A3Q1LVG5, FER, ZDHHC1
